# PLK1 signaling events (M4.2)

Organism: Homo sapiens
Source: Blood transcription modules (Li and others, 2014)

Genes (34):
- SGO1 (shugoshin 1)
- CENPU (centromere protein U)
- NCAPG (non-SMC condensin I complex subunit G)
- CDC25C (cell division cycle 25C)
- TUBG1 (tubulin gamma 1)
- BUB1B (BUB1 mitotic checkpoint serine/threonine kinase B)
- ECT2 (epithelial cell transforming 2)
- MYBL2 (MYB proto-oncogene like 2)
- FBXO5 (F-box protein 5)
- AURKA (aurora kinase A)
- KIF14 (kinesin family member 14)
- TRIP13 (thyroid hormone receptor interactor 13)
- CLSPN (claspin)
- TPX2 (TPX2 microtubule nucleation factor)
- PRC1 (protein regulator of cytokinesis 1)
- WEE1 (WEE1 G2 checkpoint kinase)
- ERCC6L (ERCC excision repair 6 like DNA helicase)
- BUB1 (BUB1 mitotic checkpoint serine/threonine kinase)
- NDC80 (NDC80 kinetochore complex component)
- GINS2 (GINS complex subunit 2)
- PLK1 (polo like kinase 1)
- NUSAP1 (nucleolar and spindle associated protein 1)
- HJURP (Holliday junction recognition protein)
- ESPL1 (extra spindle pole bodies like 1, separase)
- KIF20A (kinesin family member 20A)
- ASF1B (anti-silencing function 1B histone chaperone)
- KIF23 (kinesin family member 23)
- SPC25 (SPC25 component of NDC80 kinetochore complex)
- CKAP2L (cytoskeleton associated protein 2L)
- RAD51AP1 (RAD51 associated protein 1)
- CENPE (centromere protein E)
- ASPM (assembly factor for spindle microtubules)
- CDC20 (cell division cycle 20)
- CEP55 (centrosomal protein 55)
